Disease: Lymphangioma
Species: Homo sapiens
Database: DisGeNET, all sources
UMLS: C0024221
Class: Neoplastic Process

Score 0.1 to 0.3 (9):
- AKT1 (AKT serine/threonine kinase 1)
- IDH1 (isocitrate dehydrogenase (NADP(+)) 1)
- IDH2 (isocitrate dehydrogenase (NADP(+)) 2)
- PTEN (phosphatase and tensin homolog)
- PTH1R (parathyroid hormone 1 receptor)
- ADAMTS3 (ADAM metallopeptidase with thrombospondin type 1 motif 3)
- FAT4 (FAT atypical cadherin 4)
- COL18A1 (collagen type XVIII alpha 1 chain)
- CCBE1 (collagen and calcium binding EGF domains 1)

Score below 0.1, mostly text-mined (13):
FLT4 KDR VEGFA CD34 COX8A PAM PIK3CA TEK VEGFC NRP2 PDPN LRIT1 SHCBP1
